UDP-glucose 6-dehydrogenase activity
Homo sapiens, Gene Ontology annotations

Catalysis of the reaction: H2O + 2 NAD+ + UDP-alpha-D-glucose = 3 H+ + 2 NADH + UDP-alpha-D-glucuronate.

Identifier: GO:0003979
Parent terms: is a oxidoreductase activity, acting on the CH-OH group of donors, NAD or NADP as acceptor
Aspect: molecular function
Evidence codes: EXP inferred from experiment; IDA direct assay; IEA electronic annotation

Genes annotated directly (1):
- UGDH (UDP-glucose 6-dehydrogenase): enables, EXP PMID:21502315; EXP PMID:21961565; EXP PMID:22123821; EXP PMID:23106432; 6 more
